DG(20:4(8Z,11Z,14Z,17Z)/16:0/0:0)
Homo sapiens, Harmonizome dataset HMDB Metabolites of Enzymes

Link: http://www.hmdb.ca/metabolites/HMDB07533
Set type: metabolite
Association: protein-metabolite associations by manual literature curation
Measurement: association by literature curation

Genes (120):
AGK, AKAP13, ARAF, ARHGAP29, ARHGAP45, ARHGEF2, ARHGEF28, AWAT1, AWAT2, BRAF, CDC42BPA, CDC42BPB, CDC42BPG, CDIPT, CDS1, CDS2, CEL, CHN1, CHN2, CHPT1, CIT, DAGLA, DAGLB, DEF8, DGAT1,
DGAT2, DGAT2L6, DGKA, DGKB, DGKD, DGKE, DGKG, DGKH, DGKI, DGKK, DGKQ, DGKZ, GAL3ST1, GMIP, KSR1, KSR2, LIPC, LIPE, LIPF, LIPG, LPL, MOGAT1, MOGAT2, MOGAT3, MYO9A,
MYO9B, PCYT1A, PDZD8, PGS1, PITPNM1, PLCB1, PLCB2, PLCB3, PLCB4, PLCD1, PLCD3, PLCD4, PLCE1, PLCG1, PLCG2, PLCH1, PLCH2, PLCZ1, PLEKHM1, PLEKHM1P1, PLEKHM3, PLPP1, PLPP2, PLPP3, PNLIP,
PNLIPRP1, PNLIPRP2, PNLIPRP3, PNPLA2, PNPLA3, PNPLA4, PRKCA, PRKCB, PRKCD, PRKCE, PRKCG, PRKCH, PRKCI, PRKCQ, PRKCZ, PRKD1, PRKD2, PRKD3, RACGAP1, RAF1, RAPGEF2, RASGRP1, RASGRP2, RASGRP3, RASGRP4,
RASSF1, RASSF5, ROCK1, ROCK2, SGMS1, SGMS2, SNTG1, STAC, STAC2, STAC3, TNS2, TRPC3, TRPC6, TRPC7, UNC13A, UNC13B, UNC13C, VAV1, VAV2, VAV3
